Schwann cell, Soft tissue, Clear cell sarcoma
Mus musculus, CellMarker 2.0

Cell Ontology: CL:0002573
Papers: Comprehensive genomic profiling of EWSR1/FUS::CREB translocation-associated tumors uncovers prognostically significant recurrent genetic alterations and methylationtranscriptional correlates. Modern pathology : an official journal of the United States and Canadian Academy 2022 (PMID 35347249)
Tissue: Soft tissue
Condition: Clear cell sarcoma

Marker genes (5):
- Mbp (myelin basic protein): experiment (PMID 35347249)
- Ngfr (nerve growth factor receptor (TNFR superfamily, member 16)): experiment (PMID 35347249)
- Plp1 (proteolipid protein (myelin) 1): experiment (PMID 35347249)
- Pmp22 (peripheral myelin protein 22): experiment (PMID 35347249)
- S100b (S100 protein, beta polypeptide, neural): experiment (PMID 35347249)
